Organism: Homo sapiens
Source: Enrichr library Rare Diseases GeneRIF Gene Lists
Set type: genes associated with a disease
Resource: https://www.ncbi.nlm.nih.gov/gene/about-generif

Genes (47):
LEPR PTPN22 SELE IL2RA MPO KIR3DS1 GHRL KIR3DL1 HMGB1 FCGR3B IL1R1 IL6 GHSR CA3 TGFB1 LEP IL27 HLA-DRB1 C3 IRF5 TNFRSF6B FCGR2A CCR6 HLA-B SERPINA1
HLA-DPB1 KIR2DS3 CTLA4 TLR9 TNF CCR4 HLA-DQB1 MMP11 KIR2DL1 FCGR2B CX3CL1 CALR CD163 PRTN3 LILRA2 FCGR3A IL10 ICAM1 ITGB2 ETS1 TNFRSF1B TLR2

Set: Microscopic polyangiitis
